Phenotype: chromosome/plasmid maintenance: abnormal
Species: Nakaseomyces glabratus CBS 138
Database: Candida Genome Database phenotype annotations
Description: The stable maintenance of chromosomes or plasmids.

Genes whose perturbation gives this phenotype (4):
- KRE29 (Smc5-Smc6 complex subunit KRE29): null, haploid, classical genetics, increased frequency of mitotic plasmid loss PMID:16775745
- KRE5 (Kre5p): repressible, haploid, classical genetics, under repressive conditions, increased aneuploidy PMID:27548283
- YKU70 (ATP-dependent DNA helicase YKU70): null, haploid, classical genetics, decreased recircularization of plasmid DNA via NHEJ PMID:18836091
- YKU80 (ATP-dependent DNA helicase YKU80): null, haploid, classical genetics, decreased recircularization of plasmid DNA via NHEJ PMID:18836091
